PMC3003974__F3
Homo sapiens, Harmonizome dataset PFOCR Pathway Figure Associations 2023

Protein interaction network of highly connected proteins associated with the cardiorenal syndrome (Pathway Figure Optical Character Recognition, )

Study: PMC3003974
Link: https://pfocr.wikipathways.org/figures/PMC3003974__F3.html
Set type: pathway

Genes (25):
ACE2, AGT, ATR, CEBPB, CYBA, EDNRA, EDNRB, EGF, EGFR, EPHB2, FOS, IL6ST, INS, MAPK14, NCF2, NCF4, NOX1, PIK3CB, PIK3CD, PIK3CG, PPARG, PRKCE, RELA, SRC, VEGFA
